# membrane addition at site of cytokinesis

Organism: Drosophila melanogaster
Source: Gene Ontology annotations
Aspect: biological process
Evidence codes: IMP mutant phenotype

Any process involved in the net addition of membrane at the site of cytokinesis; includes vesicle recruitment and fusion, local lipid synthesis and insertion.

Genes annotated directly (1):
- Zw10 (Zeste-white 10): involved in, IMP PMID:22685323

Identifier: GO:0007107
Synonyms: cytokinesis, membrane recruitment/generation
Parent terms: is a cytokinetic process; is a membrane organization
